Organism: Homo sapiens
Source: Human Phenotype Ontology gene annotations

Genes with this phenotype in their diseases (1):
- ALPL (alkaline phosphatase, biomineralization associated): infantile hypophosphatasia (OMIM:241500); childhood hypophosphatasia (OMIM:241510)

Phenotype: Elevated urine pyrophosphate
An abnormally increased diphosphate(4-) concentration in the urine. Diphosphate(4-), as ester with two phosphate groups, is also known as pyrophosphate.
Identifier: HP:0003491
Parent terms: is a Abnormal urine metabolite level
